Organism: Homo sapiens
Source: KEA3, ARCHS4.coexp library
Content: genes co-expressed with the kinase across public RNA-seq samples

Co-expressed genes (300):
COL12A1, BEND2, CALU, UACA, MMP2, TNS1, CAVIN2, NT5E, MXRA7, DSTN, RSU1, EMILIN1, C1S, FSTL1, ATP8B1, SEPTIN11, ADAMTS5, GP1BB, THY1, RNF11, AQP10, PDLIM7, ZNF185, MICAL2, MYOCD,
PPBP, MIR1199, ACTG2, TRPA1, C1R, SPX, LTBP2, SLC12A4, ADAMTS1, LPAR1, H2AC6, IL6ST, CDH11, FBLN5, COL16A1, PALM2AKAP2, ADAMTS2, CRIM1, ATP2B4, MYH11, ACTA2, FERMT2, OXTR, TNS2, GP1BA,
DDR2, CEMIP, TRIM40, MSRB3, CCDC92, VASN, LAMC1, LAMB1, TACC1, SYDE1, DDX11L9, ENDOD1, LOXL2, GRAP2, TIMP2, ACTN1, FLNA, CYB5R3, SH3BGRL2, TRHDE, MAX, DDX11L10, KIRREL1, GALNT5, SLMAP,
ITGA8, IGFBP4, LTBP1, FBXO32, FILIP1L, TREML1, ESAM, CHRM2, PF4, ELOVL7, FKBP10, FOXL1, LGALS1, CMTM5, COL1A2, ANTXR2, FBN1, ADAM9, CFAP161, DAB2, HEG1, NTN4, SMIM5, PALLD, RGS18,
TAX1BP3, RUFY1, TAGLN, ADAM33, RGS10, NID1, WDR1, TNFRSF11B, CYBRD1, CKAP4, SPARC, TWSG1, DLC1, ARHGAP6, NEXN, IGFBP5, SELP, TMTC1, TRIO, SERPINH1, NID2, FRMD3, GPR176, PLA2G12A, CLIC4,
PPP1R12B, ABLIM3, LRRC17, PEAR1, ARSJ, TNS3, TMEM158, ITGB3, LAMA4, DKK3, MYO1C, FAM114A1, SCGB1C2, EFEMP2, PDGFC, VCL, PTCRA, PTGS1, STON1, MRC2, LY6G6F, FRMD6, EPAS1, IRS1, GAS6,
JCAD, ARHGEF17, COL6A2, SH3PXD2A, LIMS2, PGRMC1, CXCR2P1, LRP1, ADGRA2, COL1A1, VEGFC, NEK7, PRKAR2B, RAB27B, ANGPTL2, GPX8, FGF7, GASK1A, AEBP1, MXRA8, FN1, PPBPP2, SYNM, CREB3L1, MLH3,
TPM4, TEAD1, KIF28P, RRBP1, ILK, CTDSPL, CD151, NDST1, MFGE8, SSC5D, PAMR1, IRAG1, ZNF469, LOX, COL6A1, LIMS1, LMOD1, PARVA, CLMP, PRUNE2, NPTN, OST4, PTP4A2P2, PCDH18, MACF1,
ANO6, KANK2, MYH9, ANTXR1, MFAP3L, FAXDC2, CALHM5, CLEC1B, PXDN, SMTN, RAB23, PDGFRB, CAPN2, P3H3, F2R, CD248, ZCCHC24, CACNA1C, PDLIM1, ENKUR, LAMB2, PCDHGB5, CALD1, LRRC32, CNN1,
ITGB1, COL4A2, ALOX12, COL15A1, PCOLCE, RECK, TGFB1I1, MAP3K7CL, TRAM2, ITGB5, QSOX1, CTSA, TSPAN9, COL5A1, CCDC80, MRGPRF, ITGA1, AFAP1, TBX3, TWIST2, THBS2, GNG12, MYOF, SVIL, PGM5,
MGLL, SERTM2, DDX11L2, WNT5B, COL6A3, BNC2, GP6, SYNPO2, DAPP1, PRRX1, TUBA8, FGF5, CTHRC1, ACRBP, GNG11, FKBP9, EXT1, CAVIN1, LPP, FOXF1, THBS1, CAV1, MYL9, LOXL1, NAT8B,
PKD2, GP9, GREM1, LEPROT, PODN, EVC, PRKG1, TPM2, F13A1, EHD2, MMD, LGALS12, TLN1, TUBB1, RAI14, CABP5, CSRP1, TPM1, PDE5A, IGFBP7, PF4V1, BDKRB2, SPOCD1, WNT5A, MARCHF2

Kinase: MYLK (myosin light chain kinase)
